# negative regulation of transmembrane transport

Organism: Escherichia coli K-12
Source: Gene Ontology annotations
Aspect: biological process
Evidence codes: NAS non-traceable author statement

Any process that stops, prevents, or reduces the frequency, rate or extent of the directed movement of a solute from one side of a membrane to the other.

Genes annotated directly (4):
- crr (Enzyme IIA(Glc)): involved in, NAS PMID:23770568
- malF (maltose ABC transporter membrane subunit MalF): involved in, NAS PMID:23770568
- malG (maltose ABC transporter membrane subunit MalG): involved in, NAS PMID:23770568
- malK (maltose ABC transporter ATP binding subunit): involved in, NAS PMID:23770568

Complexes and other annotated entities (1):
- Enzyme IIA-maltose transport inhibitory complex: involved in, NAS PMID:23770568

Further genes annotated to more specific terms (2):
phoU sgrT

Identifier: GO:0034763
Synonyms: down regulation of transmembrane transport; down-regulation of transmembrane transport; downregulation of transmembrane transport; negative regulation of membrane transport
Parent terms: is a regulation of transmembrane transport; is a negative regulation of cellular process; is a negative regulation of transport
Regulates: negatively regulates transmembrane transport
Child terms with annotated genes: negative regulation of D-glucose transmembrane transport (1); negative regulation of phosphate transmembrane transport (1)
